Organism: Homo sapiens
Source: Enrichr library PFOCR Pathways 2023
Set type: genes read from a pathway figure of a published paper
Resource: https://pfocr.wikipathways.org/

Genes (9):
ICAM1, LDLR, MAL, MYD88, TIRAP, TLR2, TLR3, TLR7, TLR8

Set: PMC3553670 F3
Study: PMC3553670
